GO term: phosphatidylinositol binding
Species: Candidozyma auris
Database: Gene Ontology annotations
Description: Binding to an inositol-containing glycerophospholipid, i.e. phosphatidylinositol (PtdIns) and its phosphorylated derivatives.
Identifier: GO:0035091
Synonyms: phosphoinositide binding
Parent terms: is a anion binding
Aspect: molecular function
Evidence codes: IEA electronic annotation

Genes annotated directly: enables, IEA (33):
- CJI97_000596
- CJI97_002429
- B9J08_000593
- CJI97_003924
- B9J08_000594
- B9J08_004948
- CJI97_000314
- CJI97_004520
- B9J08_000529
- B9J08_004240
- CJI97_003686
- CJI97_005498
- B9J08_001089
- B9J08_001768
- B9J08_002165
- CJI97_002469
- CJI97_001616
- CJI97_003921
- CJI97_000953
- CJI97_001517
- CJI97_000595
- CJI97_001734
- B9J08_003613
- B9J08_005415
- B9J08_000616
- B9J08_001808
- B9J08_003851
- B9J08_000314
- CJI97_000531
- B9J08_004456
- B9J08_002398
- B9J08_001424
- CJI97_001180
